Tmlhe
Mus musculus, miEAA, miRTarBase mature

microRNAs (19):
mmu-miR-105, mmu-miR-150-5p, mmu-miR-1843a-5p, mmu-miR-1971, mmu-miR-1981-5p, mmu-miR-291a-3p, mmu-miR-294-3p, mmu-miR-295-3p, mmu-miR-302a-3p, mmu-miR-302b-3p, mmu-miR-302d-3p, mmu-miR-3110-5p, mmu-miR-377-3p, mmu-miR-5125, mmu-miR-5127, mmu-miR-743a-3p, mmu-miR-743b-3p, mmu-miR-767, mmu-miR-770-5p
